Organism: Mus musculus
Source: miEAA, GO Annotations indirect mature

microRNAs (2):
- mmu-miR-139-5p
- mmu-miR-10a-5p

microRNA set: photoreceptor inner segment membrane (GO:0060342)
